RP11-1J11.1
Homo sapiens, miEAA, NPInter mature

microRNAs (10):
hsa-miR-181b-3p, hsa-miR-18a-3p, hsa-miR-18b-5p, hsa-miR-28-3p, hsa-miR-3139, hsa-miR-4262, hsa-miR-4735-5p, hsa-miR-7-2-3p, hsa-miR-708-3p, hsa-miR-877-3p
